# Acrivastine H1-Antihistamine Action

Organism: Homo sapiens
Source: PathWhiz, Enrichment Map gene sets

Genes (8):
GNAQ GNB1 ITPR1 HRH1 PLCB1 GNG2 NFKB1 PRKCB

Identifier: PW060826
